Organism: Homo sapiens
Source: GeneSigDB
Tissue: Lung
Study organism: Human
Platform: Custom cDNA Array
Source paper: PMID 15064725, table31

Genes (11):
PTP4A3, JCHAIN, KRT5, SPRR1B, THBD, EIF4A2, KAT6B, ID2, SPARCL1, ZNF260, CACNA1I

Signature: Lung_Tomida04_19genes
Table 3. A total of 12 predictive genes selected for the weighted-voting outcome classifier of squamous cell carcinomas P-values were assigned based upon the frequency  with which the signal-to-noise statistics  which were calculated for the 10 000 permutations of the sample labels of the squamous cell carcinoma dataset  yielded better results than the actual signal-to-noise statistic.  ^Ranking of the signal-to-noise statistics for the genes in the nonsquamous cell carcinoma dataset
